# ENC1

Organism: Homo sapiens
Source: miEAA, NPInter precursor

microRNAs (3):
- hsa-mir-107
- hsa-mir-30c-1
- hsa-mir-421
